microRNA set: GO0006886 intracellular protein transport
Species: Homo sapiens
Database: miEAA, miRWalk GO mature

microRNAs (131):
- hsa-let-7a-5p
- hsa-let-7b-5p
- hsa-let-7e-5p
- hsa-miR-1-3p
- hsa-miR-100-5p
- hsa-miR-101-3p
- hsa-miR-103a-3p
- hsa-miR-106a-5p
- hsa-miR-106b-5p
- hsa-miR-107
- hsa-miR-10a-5p
- hsa-miR-1180-3p
- hsa-miR-122-5p
- hsa-miR-1226-3p
- hsa-miR-1229-3p
- hsa-miR-124-3p
- hsa-miR-125a-5p
- hsa-miR-125b-5p
- hsa-miR-126-3p
- hsa-miR-1260b
- hsa-miR-1296-5p
- hsa-miR-130a-3p
- hsa-miR-130b-3p
- hsa-miR-130b-5p
- hsa-miR-143-3p
- hsa-miR-145-5p
- hsa-miR-146a-5p
- hsa-miR-148a-3p
- hsa-miR-148b-3p
- hsa-miR-149-5p
- hsa-miR-155-5p
- hsa-miR-15a-5p
- hsa-miR-15b-5p
- hsa-miR-16-5p
- hsa-miR-17-5p
- hsa-miR-181a-5p
- hsa-miR-181b-5p
- hsa-miR-183-5p
- hsa-miR-185-5p
- hsa-miR-186-5p
- hsa-miR-18a-3p
- hsa-miR-18a-5p
- hsa-miR-18b-5p
- hsa-miR-191-5p
- hsa-miR-192-5p
- hsa-miR-193b-3p
- hsa-miR-195-5p
- hsa-miR-196a-5p
- hsa-miR-196b-5p
- hsa-miR-197-3p
- hsa-miR-19a-3p
- hsa-miR-19b-3p
- hsa-miR-204-5p
- hsa-miR-20a-5p
- hsa-miR-21-5p
- hsa-miR-214-3p
- hsa-miR-215-5p
- hsa-miR-218-5p
- hsa-miR-22-3p
- hsa-miR-221-3p
- hsa-miR-222-3p
- hsa-miR-224-5p
- hsa-miR-23a-3p
- hsa-miR-23b-3p
- hsa-miR-24-3p
- hsa-miR-25-3p
- hsa-miR-26a-5p
- hsa-miR-26b-5p
- hsa-miR-28-3p
- hsa-miR-28-5p
- hsa-miR-296-3p
- hsa-miR-296-5p
- hsa-miR-29a-3p
- hsa-miR-301a-3p
- hsa-miR-30a-5p
- hsa-miR-30b-5p
- hsa-miR-30c-2-3p
- hsa-miR-30c-5p
- hsa-mir-31
- hsa-miR-32-5p
- hsa-miR-3200-3p
- hsa-miR-320a-3p
- hsa-miR-324-3p
- hsa-miR-324-5p
- hsa-miR-328-3p
- hsa-miR-330-5p
- hsa-miR-331-3p
- hsa-miR-335-5p
- hsa-miR-33a-5p
- hsa-miR-342-3p
- hsa-miR-346
- hsa-miR-34a-5p
- hsa-miR-361-5p
- hsa-miR-373-3p
- hsa-miR-375-3p
- hsa-miR-378a-5p
- hsa-miR-421
- hsa-miR-423-3p
- hsa-miR-423-5p
- hsa-miR-425-3p
- hsa-miR-425-5p
- hsa-miR-4326
- hsa-miR-433-3p
- hsa-miR-455-3p
- hsa-miR-484
- hsa-miR-503-5p
- hsa-miR-505-3p
- hsa-miR-532-3p
- hsa-miR-590-3p
- hsa-miR-598-3p
- hsa-miR-605-5p
- hsa-miR-615-3p
- hsa-miR-625-5p
- hsa-miR-628-3p
- hsa-miR-652-3p
- hsa-miR-7-5p
- hsa-miR-744-5p
- hsa-miR-769-3p
- hsa-miR-877-3p
- hsa-miR-877-5p
- hsa-miR-9-5p
- hsa-miR-92a-3p
- hsa-miR-92b-3p
- hsa-miR-93-3p
- hsa-miR-93-5p
- hsa-miR-940
- hsa-miR-95-3p
- hsa-miR-96-5p
- hsa-miR-98-5p
- hsa-miR-99a-3p
- hsa-miR-99a-5p
